Organism: Canis lupus familiaris
Source: Gene Ontology annotations
Aspect: biological process
Further genes annotated only to more specific terms: 592
Evidence codes: IBA biological aspect of ancestor; IEA electronic annotation

Genes annotated directly: involved in, IEA (48):
- A0A8I3MUT0
- A0A8I3NXG9
- A0A8I3PF06
- A0A8I3PJM9
- APOBEC3Z1 (apolipoprotein B mRNA editing enzyme, catalytic polypeptide-like 3Z1)
- CAMP (cathelicidin antimicrobial peptide)
- CBD103 (beta-defensin 103)
- CD40 (CD40 molecule)
- CXCL10 (C-X-C motif chemokine ligand 10)
- CXCL12 (C-X-C motif chemokine ligand 12)
- CXCL13 (C-X-C motif chemokine ligand 13)
- CXCL8 (C-X-C motif chemokine ligand 8)
- DEFB1 (defensin beta 1)
- DEFB109B (defensin beta 109B)
- DEFB4A (defensin, beta 4A)
- FADD (Fas associated via death domain)
- HCK (HCK proto-oncogene, Src family tyrosine kinase)
- IFNA5 (interferon, alpha 5)
- IFNA7 (interferon, alpha 7)
- IFNB1 (interferon beta 1)
- IFNGR1 (interferon gamma receptor 1)
- IFNK (interferon kappa)
- IL36R (interleukin 36 receptor)
- KLRK1 (killer cell lectin like receptor K1)
- LOC100683045 (interferon alpha-1/2)
- LOC100683567 (interferon alpha-1/2-like)
- LOC100686162 (interferon alpha-2-like)
- LOC106557449 (alveolar macrophage chemotactic factor-like)
- LOC119876809 (interferon alpha-1/2)
- LOC611406 (interferon alpha-1/2-like)
- LYN (LYN proto-oncogene, Src family tyrosine kinase)
- MFHAS1 (multifunctional ROCO family signaling regulator 1)
- NOX1 (NADPH oxidase 1)
- NOX5 (NADPH oxidase 5)
- O97945
- P81255
- PIK3CD (phosphatidylinositol-4,5-bisphosphate 3-kinase catalytic subunit delta)
- PPBP (pro-platelet basic protein (chemokine (C-X-C motif) ligand 7))
- SCYGR2
- SCYGR4
- SCYGR8
- SP100 (SP100 nuclear antigen)
- SPAG11E (sperm-associated antigen 11 variant E)
- TBK1 (TANK binding kinase 1)
- TLR5 (toll like receptor 5)
- TRIM41 (tripartite motif containing 41)
- TYROBP (transmembrane immune signaling adaptor TYROBP)
- WAS (WASP actin nucleation promoting factor)

Genes annotated directly: involved in, IBA; IEA (7):
- ACOD1 (aconitate decarboxylase 1)
- CYBB (cytochrome b-245 beta chain)
- DUOX1 (dual oxidase 1)
- DUOX2 (dual oxidase 2)
- NOX3 (NADPH oxidase 3)
- NOX4 (NADPH oxidase 4)
- SSC5D (scavenger receptor cysteine rich family member with 5 domains)

Genes annotated directly: involved in, IBA (5):
STAT6 STAT5A STAT4 STAT3 STAT2

GO term: defense response
Reactions, triggered in response to the presence of a foreign body or the occurrence of an injury, which result in restriction of damage to the organism attacked or prevention/recovery from the infection caused by the attack.
Identifier: GO:0006952
Synonyms: defence response; physiological defense response
Parent terms: is a response to stress
Child terms with annotated genes: behavioral defense response (6); defense response to tumor cell (6); respiratory burst involved in defense response (1); inflammatory response (193); cellular defense response (1); defense response to bacterium (184); defense response to fungus (15); defense response to virus (127); defense response to other organism (385)
